# PD224387

Organism: Homo sapiens
Source: Probes & Drugs

Targets (6):
- MAP2K4 (mitogen-activated protein kinase kinase 4): covalent
- RPS6KA3 (ribosomal protein S6 kinase A3): covalent
- MAPK1 (mitogen-activated protein kinase 1): covalent
- MELK (maternal embryonic leucine zipper kinase): covalent
- BTK (Bruton tyrosine kinase): covalent
- JAK3 (Janus kinase 3): covalent
